death in childhood
Homo sapiens, Harmonizome dataset HPO Gene-Disease Associations

Death in during childhood, defined here as between the ages of 2 and 10 years. (Human Phenotype Ontology, HP_0003819)

Link: http://compbio.charite.de/hpoweb/showterm?id=HP:0003819
Set type: phenotype
Association: gene-phenotype associations by mapping disease genes to disease phenotypes
Measurement: association by data aggregation

Genes (23):
- ABAT (4-aminobutyrate aminotransferase)
- ABCB11 (ATP binding cassette subfamily B member 11)
- ABCD3 (ATP binding cassette subfamily D member 3)
- ATP7A (ATPase copper transporting alpha)
- ERCC2 (ERCC excision repair 2, TFIIH core complex helicase subunit)
- ERCC6 (ERCC excision repair 6, chromatin remodeling factor)
- FKRP (fukutin related protein)
- GNPTAB (N-acetylglucosamine-1-phosphate transferase subunits alpha and beta)
- HMGCL (3-hydroxy-3-methylglutaryl-CoA lyase)
- NFIX (nuclear factor I X)
- OGDH (oxoglutarate dehydrogenase)
- PEX5 (peroxisomal biogenesis factor 5)
- PSAP (prosaposin)
- RAB27A (RAB27A, member RAS oncogene family)
- RARS2 (arginyl-tRNA synthetase 2, mitochondrial)
- RNASEH2A (ribonuclease H2 subunit A)
- RNASEH2C (ribonuclease H2 subunit C)
- SLC17A5 (solute carrier family 17 member 5)
- SLC25A22 (solute carrier family 25 member 22)
- STT3B (STT3 oligosaccharyltransferase complex catalytic subunit B)
- TSEN54 (tRNA splicing endonuclease subunit 54)
- TSFM (Ts translation elongation factor, mitochondrial)
- UBR1 (ubiquitin protein ligase E3 component n-recognin 1)
